Structure: hypothalamus marginal layer
Species: Mus musculus
Database: Alliance of Genome Resources curated wild-type expression
Identifier: EMAPA:17538
Parent terms: part of hypothalamus
Aspect: anatomical structure

Genes expressed here (3):
- Alk (anaplastic lymphoma kinase): (TS21, immunohistochemistry) PMID:16458083
- Atp1b1 (ATPase, Na+/K+ transporting, beta 1 polypeptide): (TS23, RNA in situ) PMID:21267068
- Dhrs7 (dehydrogenase/reductase 7): (TS23, RNA in situ) PMID:21267068
